Organism: Homo sapiens
Source: Harmonizome dataset HuBMAP ASCT+B Augmented with RNA-seq Coexpression
Set type: cell type
Association: gene-cell type associations from curated genetic association studies
Measurement: association by various assays and literature curation

Genes (9):
- CD19 (CD19 molecule)
- CD27 (CD27 molecule)
- CD40 (CD40 molecule)
- CR2 (complement C3d receptor 2)
- FCER2 (Fc epsilon receptor II)
- KRT20 (keratin 20)
- MME (membrane metalloendopeptidase)
- MS4A1 (membrane spanning 4-domains A1)
- PAX5 (paired box 5)

Gene set: Blood_CT2_naive B cell
